histone crotonyltransferase activity
Sus scrofa, Gene Ontology annotations

Catalysis of the reaction: crotonyl-CoA + histone = CoA + crotonyl-histone.

Identifier: GO:0140068
Parent terms: is a peptide crotonyltransferase activity; is a histone modifying activity
Aspect: molecular function
Evidence codes: IEA electronic annotation

Genes annotated directly (1):
- EP300 (E1A binding protein p300): enables, IEA
